Cell type: CD8+ T cell, Pancreas, Pancreatic Ductal Adenocarcinoma
Species: Homo sapiens
Database: CellMarker 2.0
Cell Ontology: CL:0000625
Papers: Germinal center reactions in tertiary lymphoid structures associate with neoantigen burden, humoral immunity and long-term survivorship in pancreatic cancer. Oncoimmunology 2021 (PMID 33796412) | Identification, Validation, and Utilization of Immune Cells in Pancreatic Ductal Adenocarcinoma Based on Marker Genes. Frontiers in immunology 2021 (PMID 33986743)
Tissue: Pancreas
Condition: Pancreatic Ductal Adenocarcinoma

Marker genes (3):
- CD8A (CD8 subunit alpha): experiment (PMID 33986743)
- ITGAE (integrin subunit alpha E): reported as CD103; experiment (PMID 33796412)
- CD8B (CD8 subunit beta): experiment (PMID 33986743)
